Organism: Escherichia coli K-12
Source: Gene Ontology annotations
Aspect: biological process
Evidence codes: EXP inferred from experiment; IGI genetic interaction; IMP mutant phenotype

Genes annotated directly (3):
- udp (uridine phosphorylase): acts upstream of or within, EXP PMID:23903661
- umpG (broad specificity 5'(3')-nucleotidase and polyphosphatase): acts upstream of or within, IGI with umpH PMID:23903661
- umpH (UMP phosphatase): acts upstream of or within, IMP PMID:23903661

GO term: UMP catabolic process
The chemical reactions and pathways resulting in the breakdown of UMP, uridine monophosphate.
Identifier: GO:0046050
Synonyms: UMP breakdown; UMP catabolism; UMP degradation
Parent terms: is a pyrimidine ribonucleoside monophosphate catabolic process; is a pyrimidine ribonucleotide catabolic process; is a UMP metabolic process
